Anencephaly
Homo sapiens, Enrichr library Rare Diseases AutoRIF ARCHS4 Predictions

Set type: genes associated with a disease
Resource: https://amp.pharm.mssm.edu/geneshot/

Genes (200):
UGT2B4, GLUD1, AGT, ORM2, GTF3C1, CYP2D6, UGT1A4, GYS2, ABCG8, CTNND1, SERPINA4, APOA5, BAG6, HP, HYOU1, CYP2C8, PRR12, CYP2E1, KHSRP, FGL1, BAAT, CARM1, LARP1, CFHR2, SLC4A2,
TMPRSS6, GANAB, UGT2B10, ITIH4, PRRC2A, CFB, ADH6, APOC3, SLC39A14, C6, C4BPA, NACC1, AKR1C4, ACSM5, PC, DAG1, SLC39A7, AP3D1, HGFAC, PCYT2, LRP5, TRAF7, ASGR2, RCC2, SPINDOC,
PROC, VAV2, SERPIND1, CERS2, MAT1A, HABP2, C8A, CDC42BPB, CYP4A11, NFE2L1, ERF, KDM5C, GPT2, ADH1A, ALB, TF, RP5-966M1.6, SLC38A3, ZBTB12, CPB2, NOP9, F13B, SEC16B, SAA4, FBXL19,
F12, AGXT, POR, PTMS, SMG5, INTS1, ANGPTL3, PCK2, RP4-608O15.3, PLG, ACOT12, ARG1, ANG, PLGLB2, SMARCD1, UGT2B7, SCAF1, AFM, UPF1, PLCG1, TDO2, U2AF2, ALDH4A1, ILF3, FTCD,
HPX, TMEM63B, ORM1, AOX1, PRODH2, F2, ACIN1, MBL2, PON1, TSKU, NDST1, HPN, APOH, BCAR1, ABCB4, ITIH3, FGB, CHD4, SLCO1B1, PRRC2B, F9, MOGS, HNRNPL, C5, ZC3H7B,
ATRN, ARHGAP35, SLC22A7, F7, C3P1, HAO2, SLC2A2, HPD, FGA, CYP8B1, CNOT12, CBS, MST1, TAOK2, RAD23B, CYP2A6, HCFC1, DDB1, EPHX1, LSR, VTN, CYP2C9, MMP15, ABL1, RRBP1,
OTC, TRIM28, NOMO1, EPHB4, AMBP, C4B, STRN4, GCN1, SERPINF2, MLEC, HSD17B6, GJB1, HAO1, PLXNB2, SLC25A47, CFHR5, HNRNPUL1, APOC1, FGG, CLUH, SREBF2, PAH, C3, DPYS, HGD,
C8B, EIF4G1, COL18A1, FGFR4, SERPINC1, PLXNB1, NR1I2, HRG, APOC4-APOC2, GLDC, KNG1, ACSM2B, HDLBP, SLC22A1, FADS2, MTND4P20, MGAT4B, C4A, F11, NECTIN2, ITIH1, PTBP1, INHBC, HPR, LMNB2
